Organism: Canis lupus familiaris
Source: Gene Ontology annotations
Aspect: molecular function
Evidence codes: IBA biological aspect of ancestor; IEA electronic annotation

Genes annotated directly (4):
- PFKFB1: enables, IEA; IBA
- PFKFB2: enables, IEA
- PFKFB3: enables, IEA
- PFKFB4: enables, IEA; IBA

GO term: 6-phosphofructo-2-kinase activity
Catalysis of the reaction: beta-D-fructose 6-phosphate + ATP = beta-D-fructose 2,6-bisphosphate + ADP + 2 H+.
Identifier: GO:0003873
Parent terms: is a phosphofructokinase activity
